Organism: Homo sapiens
Source: miEAA, MNDR precursor

microRNAs (12):
hsa-mir-509-1, hsa-mir-663a, hsa-mir-664a, hsa-mir-1972-1, hsa-mir-486-1, hsa-mir-371a, hsa-mir-1184-1, hsa-mir-124-3, hsa-mir-203a, hsa-mir-124-2, hsa-mir-451a, hsa-mir-151a

microRNA set: Muscular Dystrophy Facioscapulohumeral
